Organism: Homo sapiens
Source: Rat Genome Database disease ontology annotations
Evidence codes: IAGP association of genotype and phenotype

Genes annotated directly (1):
- GDF6 (growth differentiation factor 6): IAGP from OMIM; IAGP from ClinVar PMID:18425797; IAGP from ClinVar PMID:20057906; 1 more

Disease: multiple synostoses syndrome 4
A multiple synostoses syndrome that is characterized by fusion of carpal and tarsal bones, as well as conductive hearing loss and that has material basis in heterozygous mutation in the GDF6 gene on chromosome 8q22.
Identifier: DOID:0081320
Synonyms: SYNS4
Parent terms: is a multiple synostoses syndrome
